Gene list: abetalipoproteinemia
Species: Homo sapiens
Database: Harmonizome dataset OMIM Gene-Disease Associations
Description: A hypolipoproteinemia that is characterized by an inablility to fully absorb dietary fats, cholesterol and fat-soluble vitamins, has_physical_basis_in an autosomal recessive disorder of lipid metabolism caused by mutation of the microsomal triglyceride transfer protein that catalyzes the transport of lipids (TRIGLYCERIDES; CHOLESTEROL ESTERS; PHOSPHOLIPIDS) and is required in the secretion of BETA-LIPOPROTEINS (low density lipoproteins or LDL). (Human Disease Ontology, DOID_1386)
Link: http://www.omim.org/entry/200100
Set type: phenotype
Association: gene-phenotype associations by literature evidence for phenotype-causing gene mutations
Measurement: association by literature curation

Genes (1):
- MTTP (microsomal triglyceride transfer protein)
